# Fanconi anaemia nuclear complex

Organism: Bos taurus
Source: Gene Ontology annotations
Aspect: cellular component
Evidence codes: IBA biological aspect of ancestor; IEA electronic annotation; ISS sequence or structural similarity

A protein complex composed of the Fanconi anaemia (FA) proteins including A, C, E, G and F (FANCA-F). Functions in the activation of the downstream protein FANCD2 by monoubiquitylation, and is essential for protection against chromosome breakage.

Genes annotated directly (7):
- CENPX (centromere protein X): part of, IBA; IEA
- CENPS (centromere protein S): part of, IEA; ISS; IBA
- FAAP24 (FA core complex associated protein 24): part of, IEA; IBA
- FANCE (FA complementation group E): part of, IEA; IBA
- FANCF (FA complementation group F): part of, IEA; IBA
- FAAP20 (FA core complex associated protein 20): part of, IBA; IEA; ISS
- FANCC (FA complementation group C): part of, IEA; ISS; IBA

Genes annotated directly: part of, IEA (6):
FANCM FANCA FANCL FANCB FAAP100 FANCG

Identifier: GO:0043240
Synonyms: FA complex; FA core complex; FA nuclear complex; Fanconi anaemia complex
Parent terms: is a nuclear protein-containing complex
